Organism: Mus musculus
Source: Alliance of Genome Resources disease annotations
Evidence codes: IEA electronic annotation

Associated genes (1):
- Pomc (pro-opiomelanocortin-alpha): implicated via orthology, IEA based on POMC (Hsa)

Disease: early-onset obesity, adrenal insufficiency, and red hair
A syndrome that is characterized by early-onset obesity due to severe hyperphagia, pigmentary abnormalities, mainly pale skin and red hair, and secondary hypocortisolism and that has material basis in homozygous or compound heterozygous mutation in the POMC gene on chromosome 2p23.
Identifier: DOID:0051068
Synonyms: OBAIRH; obesity, adrenal insufficiency, and red hair due to POMC deficiency; OBESITY DUE TO PRO-OPIOMELANOCORTIN DEFICIENCY; OBESITY, EARLY-ONSET, WITH ADRENAL INSUFFICIENCY AND RED HAIR; POMC deficiency; POMC-related condition
Parent terms: is a autosomal recessive disease; is a syndrome; is a Adrenal Insufficiency; is a obesity
